HYPOGLYCEMIA
Homo sapiens, Enrichr library Jensen DISEASES Curated 2025

Set type: genes associated with a disease
Resource: http://diseases.jensenlab.org/

Genes (9):
- HNF4A (hepatocyte nuclear factor 4 alpha)
- GCK (glucokinase)
- HNF1A (HNF1 homeobox A)
- HADH (hydroxyacyl-CoA dehydrogenase)
- KCNJ11 (potassium inwardly rectifying channel subfamily J member 11)
- SLC16A1 (solute carrier family 16 member 1)
- ABCC8 (ATP binding cassette subfamily C member 8)
- GLUD1 (glutamate dehydrogenase 1)
- UCP2 (uncoupling protein 2)
